Organism: Homo sapiens
Source: ChEA3 tissue library, heart
Content: genes co-expressed with the factor in samples of this tissue

Co-expressed genes (300):
CDH9, HOXA3, UGT2A3, RP11-834C11.7, CLEC18C, DNAAF4, UGT2B7, ACMSD, ARHGEF38, AQP2, IQCH, UBXN8, TMED11P, BLNK, CD99P1, HOXA6, ZNF729, RP11-467J12.4, FSIP1, PCBP2P1, RPS4XP16, FXYD2, C10orf143, LMO7DN, KRT18P34,
DPYS, ENO4, CFAP99, GJB5, BCORP1, TMED6, RP1, RP11-295P9.13, TSSK1B, SUGT1P1, HOXA4, RP11-434D12.1, ANKRD20A11P, HMGB3P20, RP11-369J21.13, RP11-515E23.1, OR7E126P, FAM86FP, AC108938.5, GPAA1P1, RAET1G, RP11-340E6.1, SRP54-AS1, FAM90A26, RAB44,
PTCHD3P1, CFAP47, ZBTB45P1, EEF1DP2, STPG2, SLC25A1P5, RP11-848P1.9, RP11-58C22.1, FBXW10B, RPL13P6, RP11-686G8.1, RP11-6L6.2, FAM182B, KCNE3, PABPC1P4, KRT6B, RPL23AP87, RP11-50E11.2, KRT89P, ACSM5P1, MRPS31P4, RP11-368J21.3, PTMAP4, RP11-211N8.3, RP11-690I21.3,
KRTAP5-2, LA16C-60H5.7, RP11-611O2.3, MIPEPP3, INHCAP, OR2A1, RFPL1, PFN1P6, ZNF705A, PLGLB2, PARP4P3, ANTXRLP1, TSSK2, AC005752.10, PPP1R2P10, HNRNPCP3, AC025263.3, ST13P15, SFTA3, NCOR1P1, AMY1A, RPSAP41, RP4-614O4.11, TMEM61, AGAP10P,
RP3-511B24.5, CXorf49, CXorf49B, BPI, TRHDE, AC144568.4, Z97634.3, OR2A42, AC005779.2, RP11-506B6.7, NBEAP1, GLUD1P2, RP11-402G3.5, CPO, TP53TG3D, AMY1B, AC018735.1, RP11-131M6.1, OR4N2, RBM8B, NT5C1B, RP11-17M15.2, RP11-145E5.5, AC007272.3, RBBP4P2,
RP11-98L12.2, OR52V1P, CYP2G1P, ULK4P2, HNRNPCP2, RP11-495P10.10, CBR3, SIGLEC22P, RP11-73B2.6, PPP1R42, PFN1P4, NUPR2, RP11-55J15.2, GJA9, RP11-342A23.1, LGALS9B, NBEAP3, ERICH6, AC006116.20, CCDC192, RP3-465N24.5, RPS21P4, RP11-551L14.8, BMS1P12, OR8T1P,
ALDH3B2, TP53TG3, SMURF2P1, RP5-937E21.8, OR6U2P, RP11-613H2.1, LY6D, GS1-259H13.13, DEFB109D, H2BP1, STRIP1, RNF186, PSCA, SLC25A24P1, PFN1P3, AP005242.1, AGAP13P, AC000095.12, ESRRAP2, CCDC196, NR2E3, ACKR5, ST3GAL1P1, RP11-274B21.13, VPS11,
RP11-475I24.9, RP11-464D20.2, FAM91A1, RP11-204M4.2, MUC5B, AC016582.2, AC090958.5, HMGN2P27, SUGT1P3, IGKJ2, RP3-369A17.2, PPIEL, CH17-13I23.3, ATP2C2, ATE1OSP, ARSLP1, SPDYE18, ZCCHC18, ZBTB45P2, RNASE3, TRPM5, TSTD3P, RP11-402P6.13, FDPSP7, HSD17B6,
RP11-322E11.6, RP11-407P15.1, CDIPTOSP, RP3-370M22.8, RP11-27I1.4, UCHL3, FAM187A, TSGA13, BMS1P3, TRIM26BP, RAB40AL, AC027682.1, GOLGA8M, ZNF883, BMS1P21, PKD1L3, RP11-134G8.6, RNASE4, RP11-403I13.4, CTD-2207L17.1, CTD-2285G11.1, RP11-343C2.9, AC010547.9, EXO5, SPINK13,
DNAAF19, XX-FW81066F1.2, ANTXRL, RP11-618P13.1, RP11-403P17.5, NUP210P3, XXBAC-BPG181B23.6, AC009120.3, TPBGL, KLRA1P, RP11-346J10.2, RP11-353N4.5, C20orf204, CTD-2575K13.6, RP11-15B24.3, DRC11L, AC007389.1, NBPF5P, RP11-1036E20.7, RP11-132M7.2, GHRL, UBE2Q2P11, BP-2171C21.2, RP11-108M9.5, RP11-697N18.3,
RP11-23J9.6, AP002884.2, H3P4, FAM86HP, LYPD8, PRYP3, AC009963.3, REP15, MT1DP, RP11-69H7.2, RP3-401D24.1, CH17-478G19.2, KRT6A, AC130709.1, ZNF512, CTD-2313N18.7, IL36RN, C3orf80, RP11-1221G12.2, FAM238B, BMS1P22, RP11-885B4.2, HMGN2P36, SFTA2, C3orf85,
ENPP7P4, F11, DPPA2P4, RP11-119J18.1, ZBTB32, TEX21P, CATSPERZ, DMBT1, IGHE, ARMH1, RP5-1099D15.1, FAM25A, LRCOL1, SNX18P26, PRSS51, FAM91A3P, RPL23AP74, DEFB109B, KRT13, FTCDNL1, TRGV2, WEE2, OR5BK1P, PDE4DIPP4, RP11-119D9.4

Transcription factor: FOXD2 (forkhead box D2)
